# HMBOX1 (homeobox containing 1)

Organism: Homo sapiens
Source: ChEA3, ReMap ChIP-seq library
Content: genes near the strongest ChIP-seq peaks of the factor, merged over experiments

Putative targets (1447):
MT-CO3, MT-ATP6, MT-TG, MT-ATP8, MT-ND3, MT-TK, MT-TR, MT-ND4L, MT-CO2, MT-TD, MT-TS1, MT-ND4, MT-CO1, MT-TY, MT-TC, MT-TN, MT-TA, MT-TW, MT-TH, MT-ND2, MT-TS2, MT-TM, MT-TQ, MT-TL2, MT-TI,
MT-ND5, MT-ND1, MT-TL1, MT-RNR2, MT-TV, MT-ND6, MT-TE, MT-CYB, MT-RNR1, MT-TF, RBM39, MT-TT, MT-TP, MIR1260B, MAML2, MIR4687, STIM1, TRDMT1, RHOG, NFS1, ROMO1, FUBP1, DNAJB4, GIPC2, LINC01011,
NQO2, RN7SL418P, VIM, RFFL, SERPINB6, MBNL1-AS1, RNU6-560P, RNU6-522P, VIM-AS1, MBNL1, PFKFB2, C1orf116, RNU6-645P, MIR223, JARID2-AS1, RBMX, SNORD61, JARID2, BMP2K, RHOBTB3, YOD1, RN7SL128P, LINC01094, BHLHE40-AS1, ASPH,
MIR4470, ARL15, BHLHE40, HNRNPA1, CBX5, TMEM245, CPED1, DLGAP1-AS2, E2F3, PTP4A2, LUZP6, C17orf75, MIR632, ZNF207, TXNDC2, TRA2B, ADGRF3, ARF6, MIR548C, UCHL5, RO60, PXN, LINC02577, SCARNA18B, RNU6-128P,
VAPA, USP6NL, USP3, DLGAP1-AS1, ARHGAP18, RASSF3, MIR3175, MITF, RN7SL174P, AFDN, NFE2, COPZ1, INTS9, HMBOX1, AFDN-DT, SNORD17, H2BC13, PTPN1, RNU6-194P, H2AC13, SNORD8, MGME1, RNU6-189P, NEAT1, ANXA1,
SNX5, LINC02252, ADD3-AS1, HMGN4, GRAP2, MIR3128, RNA5SP236, WEE1, SNORD9, MIR3143, H2AC12, H2BC12, H4C5, SUPT16H, H3C10, LINC01004, KMT2E, KMT2E-AS1, RNA5SP450, MIR612, ADD3, MYL4, H2BC7, RREB1, H2AC7,
RNA5SP240, MBOAT2, IRF2BP2, H4C9, CHD2, CPEB4, RN7SKP241, PABIR1, H3C4, H2BC8, SACK1F, H2AC8, ATP11B, BTG2-DT, BTG2, H4C8, H2AC14, ANXA2R, RNF43, H2BC14, LINC01033, RNU6-471P, ANXA4, RN7SL2, SPATA9,
RYBP, SUSD6, RNA5SP184, VCL, PTPRC, PRKAA1, TEC, OR6S1, E2F3-IT1, COQ5, AFF1, PIGV, RNU6-176P, HEXIM2, ITGB1-DT, HMBOX1-IT1, RNU7-107P, FAM174B, RNF10, VSIG4, H2AC4, H3C2, SMAD3, RAB8B, H2AC11,
RNA5SP241, H4C4, ZNF217, RN7SL390P, RNU4-18P, MIR4804, H2BC11, CFLAR, USP47, ENTHD1, SLC40A1, RNU6-950P, CDC14A, RN7SL471P, LINC00184, SNORA25, DDAH2, SNORA32, NT5C3A, MIR101-2, MIR620, RICTOR, H3C6, RNU6-942P, SNORD6,
UBC, JADRR, GOLGA4, MYLIP, KIF2A, CDC27, SCARNA9, ARID1A, ZNF326, SNORA1, MIR5188, CREB3L2, RNA5SP33, LINC00656, SNORA8, DNAJB1, MIR639, NDUFV2, CD55, STT3B, GPR84, H4C2, AKR1D1, GMPR, ZNF385A,
PIM1, LINC01353, ZNF706, MIR4639, TRAPPC10, TAOK3, SNORD5, CLCN3, NEK1, LY6G6C, SNORD1A, LRRC8B, GMFB, SNORA18, TENT5C, SNORD1B, RN7SL431P, TXNIP, MIR1304, HCG15, MSMO1, OSER1, VEZF1, OSER1-DT, HEXIM1,
APOLD1, SPMIP3, LINC01816, AKAP11, RNU7-45P, TNRC6B, DHX9, MPIG6B, STXBP5, H2BC4, H2AC6, TLCD1, RNU6-223P, VMP1, ELOA-AS1, PTRH2, PITHD1, CLIC1, STXBP5-AS1, PIP4K2A, H2BC3, MSH5, SNORA40, EHF, MSH5-SAPCD1,
RN7SL744P, CEP68, ELF2, RAD23B, POU2F1, EZR, SNORD1C, PCBP1-AS1, RN7SKP272, EZR-AS1, MIR148B, H3C3, RNU6-148P, H4C11, NEK8, GALM, USP24, SLC22A23, RAB21, IGF2R, ZMYND8, PIK3CG, RNU6-1093P, FAM135A, RBM26-AS1,
SNHG16, CDKN1B, RNU6-487P, RBM26, TRMT10C, BTN3A2, RNA5SP449, CLCN6, SUDS3, ANKRD12, PICALM, ABHD2, RNASE11, LY6G6D, EYA3, MIR4659A, NDUFV2-AS1, WDR44, CORO1C, SNORD4B, RFX3-DT, DNAJC6, MAP4K3, DENND4A, RFX3,
RN7SL505P, SNORD42A, NIFK-AS1, MTHFR, CLASP1, H4C1, NCOA4, HEMGN, H1-2, RNU1-108P, RNU6-65P, CDCP1, MIR6125, USP15, TRIM7, PRDX1, NUP210L, LINC00870, LY6G6E, LCP2, TOP1, CYSTM1, SNORD4A, NCKAP1, RNU7-75P,
H1-3, STK17B, RN7SKP119, RPLP1, RAB10, RNU6-920P, SLC25A37, PPP1R15B, ERN1, GSR, HCG11, KBTBD8, H3C1, MIR4422HG, BCLAF1, IL18RAP, PXMP2, CTNND1, POLE, TRIM55, DLST, FRAT1, PNP, TIPARP-AS1, BKGD,
TMEM263, MIR6088, TRIM38, ENPP3, RNU4ATAC, WDFY2, PXN-AS1, MIR3684, PCNP, RPLP0, OLMALINC, TRANK1, RN7SKP230, HBP1, MIR1288, TIPARP, SIAH2-AS1, MED23, MIR21, BTBD18, PAQR8, PDCD6IP, SRSF1, SNORA73B, INTS6L-AS1,
RNU6-373P, ITGA5, ANO6, SNORD42B, INTS6L, GRAMD4, RN7SL3, HJV, LINC02912, TRIM41, RNA5SP36, CAPG, MALAT1, SNORA73A, MIR4638, MYO1D, MIR181A2HG, PPM1D, SH2D6, SNHG3, RCC1, METAP1, RNY1P6, PIP4P1, TAFA2,
ERAP2, MIR6076, NEMF, CMBL, H1-6, CCNI, NBAS, RPL23A, GLRX2, TRAF4, ADAMTS3, SIAH2, RNU1-109P, MLXIP, RNU6-972P, H4C12, MTERF2, DCAF6, EGOT, STRN3, H4C3, IFITM3, CAVIN2, NUDT4, RNU6-927P,
ARID5B, MPC2, H1-1, MIR1293, RNU6ATAC4P, DAD1, SMIM3, MIR4703, ABT1, ASH2L, RNU1-52P, RAB34, HINT3, CGRRF1, MIR559, NUP153, MED13L, NEK7, RN7SL650P, NSD3, RNU6-817P, FAM20B, H4C6, CS, RBFOX2,
EDEM3, LINC00324, UBXN8, RNU6-502P, ABHD4, KLLN, CIAO2A, SNX1, CFLAR-AS1, PTEN, IFITM1, FOXO3, PCBP1, MRPL17, RNVU1-34, RNU6-450P, LINC01154, AP4S1, GAB2, POLR3GL, LINC01762, SSX2IP, HSD17B12, ANKRD34A, PATL1,
MARK3, UBE2H, RAB11FIP1, ADAMTS6, CCDC34, MAP3K1, MAP1LC3B2, PDIK1L, MIR6132, ZKSCAN3, LY6G6F, DHRS3, LYPLA2, MAD2L1BP, ABI1, SNORA59A, VCPIP1, DRAIC, TECR, GTPBP2, ZSCAN31, TRAK2, UGCG, SGK3, C8orf44,
H2BC6, WNK1, DENND5A, PLCL1, BRIX1, MRPL35, RNU6-1154P, STRIP2, STMP1, MIR190B, CYB5D1, ZC3HAV1, TNFAIP3, LRBA, CD47, UBA6-DT, CDKN2C, NDFIP1, CAV1, POM121L2, UBA6, AUNIP, THAP2, CDC42BPA, ATP1A1-AS1,
KCTD20, EPB41, PXT1, PPTC7, MIR4772, VAMP5, FAF1, TMEM88, PPM1H, LINC00881, YWHAQ, NBEAL2, LETM2, EZH2, LINC00837, NAA15, NAV2-AS3, GTPBP1, SIK3, ZFC3H1, ENSA, MIR1205, RN7SL862P, H2BC10, TPM3,
CYGB, RN7SKP210, ASXL1, PRP4K, RN7SL311P, C10orf55, RAD1, GPATCH3, SINHCAF, GCN1, SELENOH, GALNT5, AURKB, PRDM10, PRDM10-DT, NUDC, SLC11A2, MIR181A2, NDUFC1, YBX3, IFITM2, RNA5SP478, NUMB, SESN2, RN7SL698P,
RN7SL126P, CLN8, CCDC12, ETV1, RNU7-151P, SP1, MIR181B2, S1PR1, ERMP1, HLA-DMA, BRD2, PLSCR2, IMMT, SLC25A21-AS1, POPDC2, LINC01012, RNU2-52P, SORT1, PLD1, ABHD16A, PLAU, LINC01962, HTATIP2, RSRC2, CXorf58,
ZNF652, SLC25A21, SNORA74D, SNORA74A, H3C8, SPRED1, DCUN1D3, ERI2, APOO, STON2, RN7SL181P, LYRM1, POP5, PRTFDC1, DERA, GALNT7, APEX1, CEP295, KNTC1, ADCY10, SAT1, OSGEP, SLC39A10, ANP32B, CD164,
FNIP1, MIR550A1, NFIA-AS1, HERC1, PTGES, WDR59, SNHG4, PROX2, MBD4, WASL, IQGAP2, TMEM167B, IFT122, DYNLL2, LINC00534, MAPK14, MIR548AA1, EPCAM, POLD4, JOSD1, CDC73, H4C7, RANBP9, ZNRF1, ATP6V1D,
RNY3P11, VAMP8, GGCX, LINC01827, VTI1B, ZNF639, EIF2S1, LINC01023, LASP1, TPX2, PHF20, RN7SL728P, RNU6-1227P, ANTXR2, SEPTIN11, RAP1B, CCDC71L, SCARNA2, CLDN9, TMBIM6, ABALON, SMAD2, H2BC5, CHST11, GLCE,
ZNRF2, LIN28B, MIR4779, RIPK2, PAOX, BBS12, FMNL3, XPO7, DDIT4-AS1, RNU4ATAC18P, FER, BCL2L1, MCL1, NR0B2, H2BC15, TNFSF10, HMGCR, HFE, GAPLINC, KLHL5, PRKAR2B, HIBCH, ATL2, CLVS1, H1-4,
CNST, RNU6-1256P, PI4K2A, LINC01215, ZCCHC8, FRAT2, SIL1, MIR548B, MATR3, SNORD72, COX17, TFB2M, PDE6A, RNU6-141P, ERI1, RN7SL413P, DDIT4, PHF1, TMOD3, MIR4646, LINC01619, YES1, PAPPA-AS1, MAN1A2, RTN4,
LINC02029, ECHS1, PEAK1, RN7SL569P, TK2, CKLF, CKLF-CMTM1, NIPBL, TMSB4X, ABCB11, LINC01517, INPP1, CBX3, RNA5SP120, HNRNPA2B1, H2AC15, HMG20A, RNU6-1273P, CHPT1, MIR4422, ITPRIP, MIR4680, USP25, TSPAN14, MAN2A1,
RSPH9, LIX1L, DHRS9, HIPK1-AS1, HIPK1, ZNF609, KDM6B, UBR5, H3C7, CD53, CHIT1, CHASERR, RN7SL165P, ITGB3, LINC00880, RNU4-2, LINC02576, RNF215, SNAP29, CAP1, LINC01556, DMXL2, PI4KA, RNU6-564P, MAN1A1,
AGPAT5, SDE2, BTBD1, MIR4515, COLGALT2, ARHGEF6, SPDL1, HBS1L, LNPEP, RNU6-850P, NCOA3, MCPH1-AS1, ELOA, PROCA1, ELAPOR1, EGLN3-AS1, MIR3944, EPS15, IER5, GPR19, H2BC9, RN7SKP239, CFAP276, MAB21L2, MIR561,
PDCD4-AS1, SUCO, CCT6B, DCTN4, MATCAP2, PTBP3, COPS2, GALK2, PIGR, ADAMTSL4-AS1, FGD6, PORCN, PLA2G12A, ATP6V1G2, PDCD4, LIG3, GULP1, TBL1XR1, PHF21A, SSBP2, CNPY2, NDFIP2-AS1, GSN, ANLN, TPR,
NDFIP2, TMBIM1, CUL1, VEZT, RNU6-875P, LAPTM4B, RNY1P12, PPP3R1, STAT5A, EFHC1, C14orf119, RNU7-186P, PHF23, DVL2, RNF157, UBAP1, AMN1, GNG5, TOP2A, RPL37, ODR4, MIR4494, ACAT1, SLC30A1, ST6GALNAC2,
MTFP1, BTG1, RAB32, XPOT, TNFRSF12A, RN7SL502P, TLCD4, TLCD4-RWDD3, RNU6-1240P, ZEB2-AS1, NR4A2, WTAP, HACD3, AVL9, SLCO2B1, BRD4, SLC20A1, ACIN1, ELOVL5, RNU6-299P, LSM5, GABARAP, TSPYL1, MIR4280, NFKBIL1,
TMEM14EP, SNTB2, CD3D, SMC4, DYRK1A, RPL23, TMCO1, UBR3, MDM2, IFT80, SLAIN2, ATP6V1G2-DDX39B, ACTN4, RAP2B, CASP6, UCK2, MIR6854, CRADD, TMEM41B, NFE2L2, TMEM9B, RAPGEF6, RNU4-1, DNAJC21, RN7SL709P,
AGPS, IL6, RNU6-312P, STK32C, RN7SKP249, CITED2, NCOA7, TMEM9B-AS1, DSTYK, SLC26A8, PTK2B, PTK2, SNORD45B, LRRC27, LEPROTL1, TRIM35, VKORC1, FRK, MAX, VWA8, SNORA21, SNORD45A, ZNF311, ESYT1, RPS6KC1,
S100A11, ZC3H10, PAXIP1-AS2, CPB2, KLHDC2, LINC00641, RNU6-1114P, RDH11, COQ10B, SNORD45C, PGRMC2, MGARP, JPH2, ARL8B, RNA5SP44, MTG1, FNIP2, GADD45A, RNU6-87P, RABGGTB, GPN2, CRPPA, DOCK8-AS1, RN7SL600P, MIR6124,
USP9X, CLDN6, PPP3CC, TBC1D7, CD3E, FAM9C, SLC7A11, HNRNPLL, PUM1, LPCAT3, RCOR1, RNA5SP301, RNU4-75P, ZBTB35, AP2B1, METTL5, PPIL3, NIF3L1, MIR15B, AKIRIN2, SCAF4, MIR16-2, LINC02391, PEX12, DPP8,
TTC5, PPP4R3B, CFAP58-DT, TEX14, LINC00974, TGOLN2, GLUL, RPL41, CXorf65, CALU, CHCT1, RNU6-1128P, PTPN12, SLC38A2, CFAP58, FRRS1, IL2RG, MIR591, DOCK8, IL18R1, IL33R, SLC10A7, NR6A1, RN7SL124P, PARD6B,
CD3G, RAD51C, MIR579, VPS13B, RN7SL546P, RNU7-69P, SNORD7, SNORA21B, CCDC6, LINC02334, PDCD10, TSEN15, LIPC-AS1, ALDH1A2, ANXA9, LGALS3, KRT15, LINC00886, P2RY1, F11R, JAML, CENPT, RNU6-268P, MTFR2, TMEM156,
NUTF2, MSH4, RN7SL473P, MBNL2, TMEM94, IFITM5, TBPL1, MAP3K14, SERPINI1, BCYRN1, RNF181, GALE, RNA5SP204, PPP1R21, CRKL, TIMM10, TUBA4A, MCM3, RN7SL605P, RDH12, DNAJB2, KRT19, LIN54, COL6A5, SPMIP2,
NPTN, SRSF3, SLC2A1-DT, SLC2A1, FNDC3B, CCDC26, CDC42, VWA8-AS1, CEP57, LINC00173, MIR6510, RNU6-336P, RNU6-1029P, FBXO48, CHD3, UBXN2A, CUTA, NUDT3, ZMIZ1-AS1, SNHG30, APLF, PPIP5K2, GIN1, ATAD2B, FAM76B,
MINDY1, PRUNE1, SDCCAG8, RN7SL190P, MYB, RNA5SP195, SKP1, ACADM, CFAP210, PHOSPHO2, KLHL23, RIPK1, THAP11, ZDHHC3, MIER1, DNAI4, ZMIZ1, CREB3, ACSL3, MPP1, TLN1, ZDHHC17, CMAS, EXOSC7, MIR6513,
CLK1, QKI, LINC01426, RN7SL735P, FOXO1, MIR625, ATP6V1A, SNHG15, CEP170, EFCAB12, CAHM, CYP3A43, HIVEP1, GASAL1, SAPCD1, HBG1, APC, ANKFY1, STAM, PLK3, SGK2, MIR3686, LIN28A, NAA38, NAIF1,
MIR6853, SLC25A25, REV3L, TRAF3IP2-AS1, RNU6-563P, LETMD1, THAP9, RNU6-152P, ARRB2, KNOP1, STAM-DT, THAP9-AS1, SNHG25, DRC7, SEC31A, UPF3A, NAA50, KRT10, SNORD104, PDE11A, HMGCS1, JAK1, ANKS4B, ETV3, GSPT1,
CCDC82, DDX39B, SPATA46, TRIM63, PRMT3, B4GALT1-AS1, L3HYPDH, JKAMP, JRKL, KRT13, PRSS53, PPP1R13L, CASC19, DDX39B-AS1, XPC, LINC01992, RN7SL369P, RN7SL39P, ZFAT, CASP10, FURIN, BORCS6, TBC1D2, METTL9, SNORA50C,
LINC02366, POLR1G, KIFC1, RIMOC1, AHNAK, CASS4, TAF13, MIR4773-1, TESPA1, ADAM17, DCP2, PLCD3, AREG, LSM3, SNORA9, DYNLT4, LINC01635, RNU6-1214P, B4GALT1, PCM1, TMEM38B, ZFAND6, GOLIM4, LINC02308, HEATR3,
MYL6B, MIR3922, GFOD1-AS1, B3GNT2, SARAF, RNU6-1150P, OMG, SNORA70G, KCNMB3, PRKCA, CSNK2A1, SYNGAP1, RNU7-149P, PAQR7, CERS6-AS1, NOSTRIN, PELP1, GTF2E2, RNU6-273P, LMNB1, MICAL2, RNU6-169P, H3-4, RNU6-11P, AKR1A1,
LMNB1-DT, ZEB2, SNORD84, PLEKHA4, YY1, BTBD19, RNU6-539P, GFOD1, MYL12B, TNIK, RN7SL470P, SERP2, DDX47, TMEM98, PROSER2-AS1, MSMB, MIR6512, HDGF, ZBED11, MORN4, TTC7B, EVI2B, FBXL5, EREG, IFNAR1,
MDM4, UIMC1, CCM2, EBP, ZNF346, ITM2B, KCNE3, BMPR1A, TTI1, ARHGAP19, PLEKHA2, RPRD1B, IDE, CCT5, XRCC5, ARHGAP19-SLIT1, ATPSCKMT, RNU6-549P, QTMAN, LINC00339, COPB2, ATP2B4, ZSCAN12, SUSD1, HSPA1L,
HSPA1A, IQCK, VDAC2, DUSP5, TMEM212, THOC6, GTF3C2, ACBD4, MIR624, TP53RK, DAPK2, ARL5A, LTA, SLC13A3, KRT10-AS1, OGT, RNU6-1206P, HECTD1, CDC42-IT1, MYL12A, RN7SL329P, TMEM116, RNA5SP305, MIR4716, SAPCD1-AS1,
ERP29, DHDDS, UTS2B, DIAPH1, OLFML2A, FAABTP, IFT74-AS1, RETREG3, SLC12A6, NCAPG2, IGF2BP1, RNA5SP443, KANSL1-AS1, HCFC1R1, IFNAR2, KIF11, PPCDC, ZSCAN16-AS1, MIR4502, PPP1R15A, C15orf61, BGLT3, SARS1, NDUFB3, ELP5,
LINC01010, RN7SL81P, CP, HYCC2, FGFR1OP2, ACOT9, VSIG1, VRK1, INTS13, CARD6, H2AC25, NADK2, RNU2-62P, MIR3139, H2BC26, EDC4, RPN2, STAT5B, IQCH-AS1, RNU2-45P, RNU7-55P, CDC37L1, MIDEAS, NUP35, RNA5SP386,
CDC37L1-DT, TUBG1, SNAP23, FOSB, JADE1, SLC2A3, PRCC, ZNF692, RN7SL302P, RNU1-58P, PLA2G2C, ZNF106, BCKDK, LMO2, MIR8063, RAB9A, CDK12, ELL2, ACSL1, NLK, EPC1, PHGDH, SIN3A, RNA5SP151, TMT1A,
RNF139-DT, TBCA, OR2AT4, MEGF9, RNF139, GREP1, ZSCAN23, LINC02543, MSH2, ANAPC15, LRP12, ZFPM2, FAM184A, CCDC50, RABGAP1L, AHCYL1, ZZEF1, CYB5D2, MIR7-1, UBXN10, LINC01825, IL1R1
